protein-N-terminal amino-acid acetyltransferase activity
Dictyostelium discoideum, Gene Ontology annotations

Catalysis of the reaction: acetyl-CoA + an N-terminal L-alpha-aminoacyl-[protein] = CoA + H+ + N-terminal Nalpha-acetyl-L-alpha-aminoacyl-[protein].

Identifier: GO:0004596
Synonyms: acetyl-CoA:peptide alpha-N-acetyltransferase activity; acetyl-CoA:peptide nalpha-acetyltransferase activity; nalpha-acetyltransferase activity; peptide alpha-N-acetyltransferase activity; protein N-terminal acetyltransferase activity
Parent terms: is a protein N-acetyltransferase activity
Child terms with annotated genes: tubulin N-terminal-methionine acetyltransferase activity (1)
Aspect: molecular function
Evidence codes: IBA biological aspect of ancestor; IEA electronic annotation; ISS sequence or structural similarity

Genes annotated directly (3):
- DDB_G0285803 (hypothetical protein): enables, IEA; IBA
- nat5 (N-acetyltransferase 5): enables, ISS; IBA
- natA (N-acetyltransferase complex subunit): enables, IEA; IBA

Genes annotated directly: enables, IBA (6):
- DDB_G0292006 (GCN5-related N-acetyltransferase)
- DDB_G0290449 (GCN5-related N-acetyltransferase)
- DDB_G0267880 (hypothetical protein)
- DDB_G0276117 (hypothetical protein)
- DDB_G0289581 (GCN5-related N-acetyltransferase)
- nat13 (GCN5-related N-acetyltransferase)

Further genes annotated to more specific terms (1):
nat9
